Fanconi anemia complementation group E
Homo sapiens, Rat Genome Database disease ontology annotations

A Fanconi anemia that has material basis in homozygous mutation in the FANCE gene on chromosome 6p22-p21.

Identifier: DOID:0111084
Synonyms: FACE; FANCE; FANCE-RELATED CONDITION
Parent terms: is a autosomal recessive disease; is a Fanconi anemia
Evidence codes: IAGP association of genotype and phenotype

Genes annotated directly (1):
- FANCE (FA complementation group E): IAGP from ClinVar; IAGP from OMIM; IAGP from ClinVar PMID:10205272; 7 more
